GO term: adenine binding
Species: Aspergillus nidulans FGSC A4
Database: Gene Ontology annotations
Description: Binding to adenine, a purine base.
Identifier: GO:0002055
Synonyms: 6-aminopurine binding
Parent terms: is a purine nucleobase binding
Aspect: molecular function
Evidence codes: IBA biological aspect of ancestor

Genes annotated directly (1):
- ANIA_09083 (adenine phosphoribosyltransferase APT1): enables, IBA
